Organism: Mus musculus
Source: miEAA, miRPathDB GO Biological process mature

microRNAs (6):
- mmu-miR-1905
- mmu-miR-1936
- mmu-miR-34b-3p
- mmu-miR-484
- mmu-miR-490-3p
- mmu-miR-501-5p

microRNA set: negative regulation of peptidase activity
